Organism: Rattus norvegicus
Source: Alliance of Genome Resources disease annotations
Evidence codes: IEA electronic annotation

Associated genes (1):
- Cad (carbamoyl-phosphate synthetase 2, aspartate transcarbamylase, and dihydroorotase): implicated via orthology, IEA based on CAD (Hsa)

Disease: developmental and epileptic encephalopathy 50
A developmental and epileptic encephalopathy characterized by delayed psychomotor development, early-onset seizures, severe developmental regression, and normocytic anemia that has material basis in homozygous or compound heterozygous mutation in the CAD gene on chromosome 2p23.
Identifier: DOID:0080419
Synonyms: carbohydrate deficient glycoprotein syndrome type Iz; CDG1Z; CDG-Iz; CDG syndrome type Iz; congenital disorder of glycosylation type 1Z; congenital disorder of glycosylation type Iz
Parent terms: is a early infantile epileptic encephalopathy; is a autosomal recessive disease; is a developmental and epileptic encephalopathy; is a congenital disorder of glycosylation
